Organism: Homo sapiens
Source: Probes & Drugs

Targets (16):
- DDR1 (discoidin domain receptor tyrosine kinase 1): biochemical pActivity 4.83
- BCR (BCR activator of RhoGEF and GTPase): biochemical pActivity 7.46
- FLT4 (fms related receptor tyrosine kinase 4): biochemical pActivity 8.96
- ABL2 (ABL proto-oncogene 2, non-receptor tyrosine kinase): biochemical pActivity 5.39
- FLT1 (fms related receptor tyrosine kinase 1): biochemical pActivity 8.49
- PDGFRA (platelet derived growth factor receptor alpha): biochemical pActivity 8.37
- BMP2K (BMP2 inducible kinase): biochemical pActivity 4.96
- CSF1R (colony stimulating factor 1 receptor): biochemical pActivity 8.0
- AAK1 (AP2 associated kinase 1): biochemical pActivity 5.61
- DDR2 (discoidin domain receptor tyrosine kinase 2): biochemical pActivity 4.71
- ABL1 (ABL proto-oncogene 1, non-receptor tyrosine kinase): biochemical pActivity 6.04
- PDGFRB (platelet derived growth factor receptor beta): modulator; biochemical pActivity 7.46
- NEK1 (NIMA related kinase 1): biochemical pActivity 6.44
- YES1 (YES proto-oncogene 1, Src family tyrosine kinase): biochemical pActivity 6.37
- KDR (kinase insert domain receptor): modulator; biochemical pActivity 9.02
- RET (ret proto-oncogene): biochemical pActivity 7.88

Compound: TAK-593
